Organism: Homo sapiens
Source: miEAA, miRBase Cluster precursor

microRNAs (5):
hsa-mir-302a, hsa-mir-302b, hsa-mir-302c, hsa-mir-302d, hsa-mir-367

microRNA set: chr4 112647874 112648557
